# oral ectoderm

Organism: Danio rerio
Source: Alliance of Genome Resources curated wild-type expression
Aspect: zebrafish anatomy

Ectoderm of the oral region.

Genes expressed here (14):
- zfp36l2 (ZFP36 like 2 zinc finger CCCH-type): (Hatching:Long-pec, RNA in situ) PMID:38321215
- col2a1a (collagen, type II, alpha 1a): (Larval:Protruding-mouth, RNA in situ) PMID:28686747
- wnt9a (wingless-type MMTV integration site family, member 9A): (Hatching:Long-pec, RNA in situ) PMID:23806211
- osr1 (odd-skipped related transcription factor 1): (Hatching:Long-pec, RNA in situ) PMID:22016187
- pax9 (paired box 9): (Hatching:Long-pec, RNA in situ) PMID:22016187
- shha (sonic hedgehog signaling molecule a): (Hatching:Long-pec, RNA in situ) PMID:27488927; (Hatching:Long-pec, RNA in situ) PMID:22016187
- tgfb3 (transforming growth factor, beta 3): (Hatching:Long-pec, RNA in situ) PMID:22016187
- gli1 (GLI family zinc finger 1): (Hatching:Long-pec, RNA in situ) PMID:27488927
- dkk1b (dickkopf WNT signaling pathway inhibitor 1b): (Hatching:Long-pec, RNA in situ) PMID:25058015
- pitx2 (paired-like homeodomain 2): (Hatching:Pec-fin, RNA in situ) PMID:25058015; (Hatching:Long-pec, RNA in situ) PMID:25058015; 1 more
- bmp4 (bone morphogenetic protein 4): (Hatching:Long-pec, RNA in situ) PMID:22016187
- ptch2 (patched 2): (Larval:Protruding-mouth, RNA in situ) PMID:28686747
- fgf10a (fibroblast growth factor 10a): (Hatching:Long-pec, RNA in situ) PMID:22016187
- bmp2b (bone morphogenetic protein 2b): (Hatching:Long-pec, RNA in situ) PMID:22016187

Identifier: ZFA:0005463
Parent terms: is a ectoderm; part of oral region
